# NANOG (Nanog homeobox) (part 6 of 6)

Organism: Homo sapiens
Source: GTRD 20.06
Method: at least one ChIP-seq meta-cluster of the factor in the promoter, -1000 to +100 bp from the transcription start site

Bound genes, continued:
AC006026.3 LCA5L ENSG00000256594 H2AC25 SCARB2 BMP7 TCP11L2 HECTD1 SNHG1 MIR4522 VASP SEMA6D CEP83 BCO1 ENSG00000253894 PIGBOS1 RIC3-DT ENSG00000259054 AC009118.2 LINC01445 ATP6V1A SAXO2 PGP ENSG00000227175 SEPTIN5
NRXN2 ENKUR ZC3HC1 RPS21 GSX2 ARHGEF2 FBXO8 SLC38A7 KPNA4 EFCAB6-DT POLR3G LINC00339 RAD51 ENSG00000256196 NABP1 ENSG00000258657 AC011466.1 ZSWIM6 AC010982.1 MLX ENSG00000237637 SNORD48 ENSG00000250343 LINC01833 ABCB9
KCNAB2 TRERF1 IMMP1L GPT2 TMEM26-AS1 SYF2P2 DZIP3 AGPS-DT MIR302D C2CD2L CNOT11 SLC40A1 EDEM3 RFWD3 KCNJ13 LOC101929270 RBBP9 GMCL1 TCP11L1 POLR3E PIP5K1A SMIM20 MTSS2 SP8 TOP3B
SOS1 UBE2Q2 NRAV ACVR1 COX10-DT AC010245.2 AC093010.2 RNU6-1 RNU5F-1 CIMIP1 LOXL1 RNU1-5P WASL PIK3CD ARPP21 AC104664.1 PRPSAP1 LIN54 TRIM68 ABCE1 AL353813.1 HIF3A CLDN3 PRPS1P1 CDC20B
PSMB3 PRKDC ITPK1 UACA RCAN3 SMIM19 H2AC13 UBE2D4 MARK4 ANAPC11 PKD2 ARFGEF2 CEACAM7 AP002439.1 RWDD3-DT ENSG00000267173 CTNNBL1 VAMP4 ZNF581 ABTB2 PREB RPS12 RGMB-AS1 AL353708.1 AC025766.1
ENSG00000279879 AL365436.2 LOC105375610 EIF5A ENSG00000259725 ENSG00000273908 AC007491.1 DLX2 PPP1R9B DCAF17 WNT2 COXFA4L2 MIR7-3HG PSCA DEPP1 ENSG00000215237 ENSG00000230104 AL049780.2 CYP2C18 FBXL3 ENSG00000234207 GCSAML MAST1 MCMDC2 DLG1
TLE5 JAML SKP2 ZNF84-DT WDR27 NEK1 GLT8D1 ENSG00000231703 ZHX1 KCTD6 TTC4 TCF7 AC242426.3 NEGR1-IT1 TSPAN2 ADPRM THRA MBD2 DUSP11 ENSG00000231154 TMC6 ENSG00000248350 AACS ERGIC3 DNAAF10
ENSG00000231304 VANGL2 CEP55 HMSD FIRRE HIP1 METAP2 NIPAL1 AK4 ENSG00000260430 SDHAP3 DAD1 NRSN2 ATF2 G6PD MRPS22 C19orf44 CEPT1 UBE3B AC008438.2 AL357514.1 GATA3 ENSG00000274520 AL117332.1 ENSG00000254010
C4orf33 SMARCC2 TRIOBP AC009522.1 PRPF19 ZNF582-DT LINC02617 ZNF253 LOC107984643 ZNF148 ZNF155 MT-CO1 CDX4 PCSK9 MED13 L3HYPDH ENSG00000225670 LNC-LBCS UBQLN4 GTF2IRD1 IMPDH1 TGOLN2 ERG28 ENSG00000279711 PRKCSH
ENSG00000273870 PGK1 ASB4 LOC124902045 APOLD1 TADA1 ENSG00000205622 MT-ND4 CDK3 ARV1 RXRG C8orf44 CETN3-AS1 ENSG00000259459 FBXO22 PIGQ AL591222.1 ZBTB37 EMC7 NAPA VPS13C CADPS ENSG00000223586 AC091820.2 TBX20
HGS FZR1 CILK1 TET3 SLC9A1 AL157832.1 MIR4645 MOK ANKS1A TAF5LP1 TBX5-AS1 ADAR DOK6 CIRSR STK32C KCNJ2 RSPH1 PLEKHG4B AC001226.1 TUBG1 MBD6 LOC101927608 PNMA8B PROM1 AP005329.3
PELO DEPTOR ABHD10 ENSG00000248926 IGSF9 LIX1L-AS1 IRF2BP2 MCU METTL25 AC027451.1 SMG1P3 TRPM3 SKIL SMIM29 PCDHA12 ACAT1 BDNF-AS ENSG00000269590 ENSG00000271361 LINC01159 ALKBH4 VTA1 PAM ENSG00000228839 RAD51B
TULP4 NOP9 NRIP3 SKA2 SLC26A10P TXNDC5 ACVR2A EIF1 PDZPH1P RAB28 SELENOF CTHRC1 IFT140 PHOX2A ZNF205 MIR5188 DEF6 C1orf87 AP005121.1 LINC03122 MPV17L2 PARP12 NOSTRIN ADM2 ENSG00000259215
CHMP4C METTL13 VWA3A HMG20A SYT13 ENSG00000224479 PITPNA-AS1 TAF3 MACROH2A1 FANCL NUP85 ADM ENSG00000274310 ENSG00000261208 CD37 NDUFS4 HLA-E NDRG4 KCNA2 COL25A1-DT NDUFB2-AS1 LOC101929657 ITGAV PGM2L1 ZMYM5
ZNF518B ENSG00000275011 KIF15 PFDN2 CHURC1-FNTB CSF2RA GARIN5A CYP20A1 CNOT1 RDH10 F2RL2 UNC45A NAT1 COCH TPM3 MEIS2 SLC30A3 RNU5B-1 EEF1B2P6 NACAD COX7B WARS1 ENSG00000235121 RIPOR2 AC112907.3
ESAM NUFIP2 ENSG00000276185 GAD2 SH3BGR ENSG00000233613 ENSG00000282836 CCND1 ANXA2R-AS1 GPC1 WNT16 ITPRIP SHKBP1 DPH7 LDOC1 C1S ATL1 PAX9 VAMP1 PSMC2 VWA5B2 LARP6 MZT2B RNU6-617P SNORA78
MIR4307HG IMPA1 SRP9 SMPDL3B CLNK LOC100533631 LIN28A USP21 BEX3 ARRDC3 RAB3B ENSG00000267314 APELA ENSG00000258427 ZC3H18 CRAMP1 MAP4 SEC62 ADI1 GAU1 S100A10 SNORD104 CYP1B1 LARGE1 SNED1
GSR MOBP RNU6-1299P LOC124904642 CCNF MFSD6 ZNF749 NUP188 PRKCQ-AS1 FRY KBTBD11-AS1 RNA5SP174 ZNF486 TMEM267 ZSCAN23 SNX24 AL139246.5 COLGALT1 ZNF212 NPPB FKBP8 URB1 RNF186 AL596094.1 UTP4
AC005625.1 MRPS35 RPS29 GLIPR2 CIDEA RWDD4 KMT5A LYVE1 TNS1 MAP1A FAAH AL121917.2 RPL36A MIR587 PPP6R1 MAP3K6 TRAV29DV5 ZNF518A M6PR STEAP2-AS1 PES1 VWA8-AS1 WDR75 SREBF2 QTMAN
POMGNT2 AL645608.8 CYTH2 RPN2 SEC23IP EIF3G RNASEH2C ENSG00000235382 ENSG00000255819 TTC7A ENSG00000259280 SLC16A1 CDT1 ENSG00000255234 CNN2 TBC1D10B COL9A2 OLFM1 AP003027.1 CHAC2 ZNF638 RABL3 ENSG00000265342 SLC2A14 MIR548AL
ENSG00000277119 SOD2 RAB35-AS1 WWC2 ENSG00000269038 KC877392.1 TELO2 ZNF569 HLA-DRA TBCC AL354919.2 ZKSCAN8P2 LAMTOR1 EXOSC4 CRISPLD1 DDX17 NFKBIA CXADR FARP2 H3P33 TMEM107 GPS1 ORMDL2 CCDC148 HIPK3
JAKMIP2-AS1 ENSG00000234476 COMMD8 RAD9B P3H2 PIK3CB PELI1 IKZF2 CRCP HPS4 ZNF17 UBTD1 CYB5A LINC00051 ANKRD55-AS1 ENSG00000258077 PDCL2 CNTN4 TSPAN6 CNNM4 FAM162B AL133467.2 ENSG00000271707 ENSG00000235035 RBBP6
FAT4 TBC1D19 DDHD2 CSTF3 ENSG00000255830 LINC02202 YIPF5 AP001437.1 ZDHHC17 KIFC1 AC004257.1 MAP3K1 SRGAP2 FBXO39 YTHDF2 DKK4 C9orf163 CER1 ZNF8 VPS37D LOH12CR2 CCNT1 PHOSPHO2 MPHOSPH10P1 PEX11B
SCARF2 LGI1 PDCD11 ZNF582 CNOT3 SLC26A3 ENSG00000224358 SCAMP4 IQCK-AS1 KCNC1 RHOF ERICH6-AS1 ARL13B GAP43 KLHDC4 CTSA DAPK1 ENSG00000230617 MACROH2A2 MPHOSPH9 ENSG00000233639 GINS1 SPINK1 RAB11B-AS1 ATG4C
EPHB4 SCN4A TFPT ENSG00000236255 PRKCE SEC22A SNAP25-AS1 ABCB7 AC010980.1 LINC02458 MT-TA KCTD3 RAB11FIP3 POP4 PCCA ZNF529 LINC02751 EP400P1 MXI1 MACIR ENSG00000275645 LARP4 IMPG1 AP002358.1 GTSE1-DT
DRC10 EXOC3L1 SPAG16 ZNF319 ARHGEF40 NOP16 DNAAF4-CCPG1 ENSG00000261637 PLOD3 CHRNA2 ANXA7 RGS20 LINC00466 AC013553.4 HMG20B VXN CLEC2A FKBP7 CC2D2A DHX8 AVPR1B RAB31 ENSG00000151327 MIR4259 GABRB3
EHD4 CCDC140 EOLA1 SEMA6A-AS2 CFAP20 KEAP1 EXOSC2 IPMK PLEKHG2 ELOVL7 HIVEP1 AFG3L2 HAUS5 LINC01990 ZNF615 B3GALT5-AS1 AC012456.2 AC004233.3 ENSG00000197692 MPC1 EMX1 LOC105379699 METTL21A TBC1D13 CPZ
AC115622.1 SKIC2 AC139149.1 MPHOSPH8 MRPS12 USP8 CAPRIN1 CAMSAP2 ZNF845 SERTAD4 MMAB AKT1S1 PRKCD ENSG00000231294 FAM47E-STBD1 ENSG00000242737 PRUNE1 HIVEP3 AZI2 TTC28 RALGPS1 CDH7 GLIPR1L1 TMED5 YEATS4
AC008667.1 H4C8 TANGO2 PKIG R3HCC1 AGBL3 TAF9 TMEM42 RAP2A BEX4 CBX6 QRSL1 APOBEC3G LDB2 KIAA1614 RPS16 AC016586.1 SIRAL2 TBC1D15 ODAD1 MCHR1 AL139807.1 SGK1 BLOC1S1 LOC105372126
PTDSS1 RNU6-1275P ENSG00000255966 PIBF1 SMARCAD1-DT PPFIA3 TPI1 KLHL12 MCUR1 ENSG00000279140 CCAR1 AL137071.1 LINC01547 NOP14 TRPC4AP SMARCA4 ENSG00000212978 AC012358.3 RAC1 TMEM200C ENSG00000235108 TAL1 POLR1F SELENOW FAM13B
IMPA2 ATAD3A NKX2-5 SEC63 SSR3 ENSG00000258777 WEE1 ARHGEF3 MIR4740 SHMT1 CYP39A1 DNAJB13 SPATS2L MIR618 ARL14EPP1 COMMD1 AC016027.1 CDR2-DT SMKR1 TMEM192 ANGPTL1 MYCNOS GNAI1 EEF1A1P23 BLOC1S5
ENSG00000269307 NCOA7 CAD EGR3 SACK1E ENSG00000252211 AC114401.1 LINC01111 MIR4754 PTPRO PTCD3 CISD1 APLP1 RBPJ PPIB SHARPIN COBL AC022762.1 MKX OCLN MIR3174 ENSG00000242154 RTN1 MIR584 RAB18
AL117379.1 ENSG00000277994 LRRC41 WDR20 WASF2 KLC2 ENSG00000267188 ALDH1A3-AS1 MACROD2 RN7SL382P GUCY1B1 ENSG00000228956 MAP4K3 DDX11 LINC02166 DENND10 RND2 COX17 SLCO5A1-AS1 EPHB1 RRP1 SLC35A5 ZBTB11-AS1 GSE1 TRAF4
ENSG00000233937 HHIP ZNF341 WNT5A-AS1 TMEM59 IFNGR2 GPAT3 C1GALT1 RAD54B LINC03135 POU6F1 GNB4 CDK20 ENSG00000245750 MIRLET7IHG LINC03146 ENSG00000229167 MTF2 SMAP2 ENSG00000238021 LCK CXCL2 ZHX3 GLTC1 IDH3B
FBF1 NFYC CRAT ENSG00000277427 OSGIN1 PLEKHF2 ENSG00000272662 RERE AC040904.1 PPARGC1A ISM2 ENSG00000253966 NALCN SLC29A2 CHCHD3 LOC101927708 RPL32P3 ARRDC2 ZNF608 FGFR3 ATP5PD ANXA5 RAP1GDS1 GAREM2 TLX1NB
GATA6 ORAI3 SUMO2 ELF2 USP42 ENSG00000269637 ITPKB DCLRE1C CAB39 ERC1 TRIM6-TRIM34 VAX1 MYL12-AS1 COX6A2 RPRD1A DPYD SETD4 VSX2 RPS21P5 MIR3161 MIF4GD TUBGCP2 TEF RPL10P8 LRRC75A
AP2S1 PDK1 GRHL2 SEMG1 KLHL21 LMOD1 MARK3 SIAH2 SLC1A1 ENSG00000280032 IL15RA RINT1 FASTKD5 ENSG00000275461 ZNF672 VTI1A PFDN5 JPH1 TNKS2 ENSG00000258120 PCSK7 RLF ENSG00000280304 HPSE REV3L
COLCA1 ZSWIM7 ZAR1 EFCAB8 OTUB2 CNBD2 FILIP1 CYREN ZMAT1 MTAP SLC31A1 DDX11L5 PTPDC1 TENT4A PRH1 ELOVL6 COX6A1 ZNRD2 SFXN5 TLR6 ERP27 RPL13AP17 WWC3 GPR146 AL136307.1
AC005906.2 FYRD1 ENSG00000205360 LINC00919 NUP210 TTC12 MPHOSPH10 LOC105379109 TRPV3 TSPYL1 MRPL22 OPRK1 GTF3C1 NDUFAF3 UPF3B LOC124902727 ABHD18 SSTR2 SLC44A3 NEXN TCAIM ENSG00000245904 ADAMTS19 AC006058.1 MXD4
CSKMT DCTN2 UNC13B AL691459.1 NSG1 RCC1 SNX5 PXN CACNG8 SMARCA2 LINC02800 ENSG00000253784 MT-ND6 AL132655.3 ITGA11 TIPE1 RBM12B-AS1 AFF4-DT ZNF606 ATP2B4 USE1 ALLC ENSG00000254064 WARS2-AS1 GLRX5
ZBTB7B PCDHGA11 AC008736.2 ELAVL1 RPL32P27 BCL2L12 ENSG00000259669 C5orf52 RUVBL1-AS1 P2RY1 RNU7-74P MIR760 ADCK5 EYS FBXO48 VRK2 COLEC11 SEC24B-AS1 INHBE LINC00473 MKKS CTNNA2 MEGF6 AL139120.1 TCTN2
ENSG00000263963 LINC01132 CENPVL3 LINC01097 UBAP1L PTAR1 ENSG00000254314 SLC25A11 MED21 GSG1L ENSG00000269403 RPL21P63 ETS2 ACLY FBLN5 SH3BGRL3 RAD23A HMGCL FAM163B AC091588.1 ISY1-RAB43 ZNF721 DRC4 POLM TSHZ1
LOC102724684 C5orf24 MST1R ENSG00000227671 MAPK10 AC008406.3 LRRK1 SLC1A3-AS1 ASPM ACCS ZNF530 LINC00678 HSPA14 GOLGA4 SUCLG2-DT ENSG00000259753 PDHB ENSG00000254454 CYP51A1 COMMD6 ENSG00000282413 AC103952.1 IGFBP5 CFAP46 GRHL1
LDLR CACNA1G-AS1 SMAD7 ANXA6 ENSG00000258674 ENSG00000236888 MYCBPAP LINC01767 ENSG00000256950 ZNF343 ARHGAP31-AS1 MIR4727 RPS27L GALNS TSHZ2 AKAP5 MIR199B SNX10-AS1 ZSCAN10 SLC2A3 ENSG00000236333 FAM114A2 TCF7L2 API5 BRWD3
STRBP AC090844.2 MIR4634 AL355076.2 GFM2 AC068473.5 PTN KRTAP3-1 ENSG00000248511 GNG5 PDCD2L HDHD5-AS1 ZMYND10 ENSG00000261242 ADAMTSL5 COPZ1 PYHIN1 NSRP1 STXBP5-AS1 GOLGA3 CCDC172 ENSG00000268230 STARD13 ENSG00000234233 PARLP1
AC013394.1 LOC105372165 TPD52 SLC4A2 CASP8 ZBTB43 SUCLG2 DBNDD1 DNASE2 LOC124900275 AL357314.1 YWHAB PXT1 KCNT2 PEX2 SNRNP25 UBE2Q1 ANLN KLF3 AP2A1 RN7SL499P LOC100652758 DPAGT1 AC100835.1 NAV1
KLLN C16orf95 GCN1 TAF1D SLC39A11 FAXDC2 RBM27 EIF4BP8 MOSPD3 ATP6AP2 THUMPD2 KCNIP1 CACHD1 P3H4 SUPT16H ENSG00000248538 ENSG00000249363 AC005696.1 AGO2 NOP56 CIAO3 CLASP2 EP300 FAM174A-DT ENSG00000176222
RPL19 LINC02172 WWTR1 ENSG00000234350 GGNBP2 SLC6A15 SCAMP3 MIR9-1HG VN1R106P DPYSL3 ENSG00000279988 ATP5MC3 TMEM198 PRKCI TTC9 NCSTN PPP1R13B VWA8 ASF1B CCDC169-SOHLH2 TNPO1 RNF215 SMOX TRPS1 ENSG00000262879
ENTPD3 ZNF610 GFRA1 COL18A1 PRRT1 LGALS8 LINC02615 GAD1 SLC26A4 PEX5 RETSAT ZBTB3 TLE6 LOC100507250 RNA5SP283 WIF1 CHKB-DT LOC105372705 CCNE2 ENSG00000258284 NKAIN2 GATAD2B ZZEF1 GUK1 ST8SIA4
CHST8 MON1A KATNBL1 KAT5 RSPH14 LINC01762 ENSG00000261215 GRB10 LINC01886 AL451048.1 GRAMD1A ZNF761 PPP1R10 TMX2 CCDC159 ENSG00000256969 AUP1 KAT2B TMEM183A ARPC2 COL9A1 ENSG00000246560 ENSG00000282827 TM9SF1 MFF-DT
ENPP5 TSG101 EHMT1 PALB2 ENSG00000244513 BEX5 RBM47 PGD SPMIP10 AC092811.1 VAMP2 MRPS21 LINC03143 AMOT CST3 UNC13A DYNC1LI2-DT NOB1 ZNF432 ARLN U2AF2 WDR13 BUB1B SNORD43 ZC3H7B
ECI2 TCF19 AL451137.2 AL365295.1 JAKMIP1 CERS6 AQP4-AS1 C19orf81 HJURP ENSG00000243024 LINC01623 AC004160.1 RFC3 RYR3 RNU7-60P AC133634.1 NUMA1 XIAP RANBP10 LNPK SARS1 PRR13 ANKRD46 NYAP2 CREB5
SNAPC5 KLRK1 ISOC1 CTCF BEND3 ENSG00000227702 KHSRP YTHDF3 SMC3 MIR1267 AL354821.1 RGL2 MXRA8 TRMT2A DEFB109F ENSG00000279362 AC005288.1 RBM39 TMEM129 MTND5P11 AC015802.4 KCNIP1-AS1 NDUFV1 EIF5 PHC3
RNU5E-4P CXorf38 CDH24 NAT14 PLCL1 STIL CNGB1 LINC02582 ZNF575 ENSG00000260498 HEMK2 ACP6 LINC02432 USP6NL-AS1 PCDH18 ENSG00000255059 ENSG00000224806 IRS4 DPPA4 SLBP STMN3 AC009487.3 WBP2 PIP4P1 AP5M1
GPN3 HIGD1A CNOT6 SNORD58B DNM2 AP000959.1 ZNF225-AS1 SOX2 CDKN2C ENSG00000247699 LINC01353 KLHDC8A AC100778.3 AL360157.1 PCF11 RGP1 AC010531.5 PAFAH2 TMEM223 EIF2AK2 ARL2 ENSG00000213904 PAPOLG SNRPF LOC100421842
EPHA6 AMIGO2 AC121761.2 SMCHD1 TTC1 DHX30 AC090519.2 USO1 MPP7 MAD2L2 ENSG00000232104 ENSG00000272145 CXXC4-AS1 PDCL ENSG00000258665 G3BP1 ENSG00000213297 MICU2 ENSG00000258653 PRODHLP SMAGP EXOSC3 PKNOX2 GPX4 AL121761.1
AL512598.1 AC013451.2 RPL18A ENSG00000273025 ENSG00000268364 GID4 RHEBL1 SUGT1 MUC7 FAHD1 SLC25A25 ING3 LYRM7 RCAN2 LOC317727 AC009975.2 ENSG00000278013 PSENEN ANKRD13D AC023595.1 TMEM63A CTPS2 GADD45B VEGFC HPSE2
POP1 MSR1 VPS37A LUZP2 KCNF1 ZRANB3 RNU5E-1 PDSS1 TRBV14 GORAB-AS1 SRSF4 ENSG00000004866 ENSG00000277764 PPP1CB NKAIN3 HEXB MIR4505 SH3TC2-DT ABCF2 CENPQ NCAM1 GEMIN8 ENSG00000180385 NPTN DCAF6
CES2 EIF2AK4 ENSG00000270549 TIRAP-AS1 ACSS3 OPA3 STX2 UBFD1 ENSG00000270316 ABCG2 RPS29P22 LOC105274304 DGCR2 KATNAL1 SULF1 TNRC6C ENSG00000258503 CASC2 RNASEH2B RPL35 AIPL1 PDP1 RNU6-450P ZNF500 MIR9-1
ORC1 KL SYPL1 N4BP2 ZNF385D PDIA3 VGLL4 ENSG00000223478 ZNF506 DGKE IRF8 HSF2 H2BC13 AC068418.1 FCHO2 RCBTB2 RPL28 ENSG00000186854 LARGE2 FKTN-AS1 PPM1N CXXC4 SUGT1P1 TASOR2 ENSG00000226756
C19orf53 ENSG00000266955 STMP1 C6orf132 ENSG00000273472 ATP6V1B2 SLC17A3 SMCO4 LRP2 DIPK2A CUL3 NFX1 USP19 MYO5C FBLL1 MUSK EIF3E RNF44 SNX4 STAG1-DT SFI1 ENSG00000256646 DELE1 MALAT1 CMC1
EBNA1BP2 GUSBP1 LPAR1 GSN AGTPBP1 AL133410.1 ANKRD24 SPIC ENSG00000277694 RNF141 STEAP4 ENSG00000225487 ENSG00000271200 ENSG00000159239 SHPK HIF1A UGT8 NCAPD2P1 SAT2 FAM219B BTBD2 AL139288.1 TNS3 MYOZ3 ENSG00000251396
EEF1DP5 PHF5A ENSG00000260572 MYSM1 EPM2A MIR5695 TRMT11 UROS IGLV9-49 KIF3A RPSAP71 EDEM1 COQ4 RPL31P24 LOC105370047 HM13-AS1 AC090617.1 EBF4 MSL3P1 GTPBP8 ANXA2R FLI1 CYRIA RPS15P2 GPHRB
ENSG00000234279 SEMA3B ZNF165 PHF19 ENSG00000261147 RPL7AP51 SH3BP1 EIF2B2 ENSG00000261588 ENSG00000249572 SLFN13 B3GNT3 HSPA4L CHD8 KIAA1671 LSP1 AC005740.4 SLC34A2 HSF2BP LHX8 RNA5SP194 BOD1L1 KRAS CUL5 AC093512.1
WDR54 AC020661.2 TTLL4 RNU4ATAC17P PI4K2A ENSG00000276057 A2MP1 ACER2 SIX3-AS1 ENSG00000185960 CSNK2A2 LZTS3 HCFC1 ENSG00000176654 ZNF605 EIF1AD TMEM44 CBX3P2 EIF1B SAMHD1 ENTREP2 CCDC146 PLXNC1 CNR1 MPC2
SALL3 ENSG00000270419 PADI2 ANXA9 TNFAIP2 GPD2 GAPLINC PMEPA1 ZNF587 FUBP3 CAND2 DBF4 LAMTOR5 FRMPD2 AMT N4BP3 ENSG00000273541 ENSG00000255198 MPND SCFD1 SLC46A1 ENSG00000255507 AC034102.3 VCPKMT ENSG00000267370
SIX1 PSMD4 ZBTB22 SDCBP2 THAP7-AS1 GPR3 Z99774.1 AC135050.3 AC145285.6 ENSG00000258754 CAPRIN2 CABIN1 TRUB2 CHD2 ZNF576 LRIF1 ITPR1-DT MTCO3P46 RTL8A VPS13B SP5 DYRK1B PTDSS2 CIAPIN1 SGO2
TMEM131 PCBP1-AS1 BAG1 VWA3B LINC01829 PLA2G3 CDK9 MKS1 CAND1 CWC25 SDHA RNF125 ZNF706 ENSG00000279840 PAMR1 PLEKHB2 MIR4674 PSMB5 VPS26B WDR87 CACNG2 ENSG00000276530 ZNF687-AS1 AC064801.1 NAAA
PIPOX BNIP3L ANKRD13B STN1 H3C6 ENSG00000215154 MYO5A MLC1 SBNO1 HYPK AC022007.1 SPMIP3 BAG3 ADGRL1 PART1 CARD19 THAP9-AS1 SCPEP1 ABRAXAS2 ENSG00000256552 BUD13 SNHG3 ELAVL3 FASN MLF2
CCNG2P1 PRR5L MIR885 ZNF614 BNIPL ST6GAL2 LRIG2 MSL3 TM4SF18 ENSG00000224032 RNA5SP21 SLC71A2 HSPA8 CEP41 FAM151B CPLX2 GPI EEF1AKMT2 F5 TBK1 TSC22D1 TRIR KCNQ2 EVI5 FAM13C
KDELR2 EIF2AK1 MINDY2-DT PALMD MPZ NDUFB8 PTPN5 USP38 SET DNAI1 LOC124906892 ENSG00000259984 PRDM1 OSBPL6 MOGAT2 HNRNPK UBIAD1 C20orf96 ENSG00000250654 ENSG00000197099 CCDC152 LINC02777 ENSG00000220377 ACADVL COPB2
ALDH1A1 ZNF181 ENSG00000253480 TEX22 GSC SUSD5 PON1 RAB23 DPH3 SERF2 AL138895.1 Z99572.1 THOC1 ENSG00000235494 VSTM2A TTPA LRP2BP ZNF567 LRRC2-AS1 AL122125.1 PEX14 XPR1 ZNF121 ENSG00000260282 AL139002.1
HMGN3-AS1 TCP1P3 OAT E2F5 LOC124904154 CASP2 PGM1 AC128707.1 ZNF624 ZNF671 TRHDE ENSG00000249780 UTS2B CMC2 IGF2BP3 LPIN2 BTAF1 WDR7 GINS4 AC019131.1 METTL22 RAD54L ENSG00000275294 ENSG00000257725 ENSG00000254973
MLF1-DT PEX19 MIMS1 CHTF8 RN7SKP160 NEDD4L PIP5KL1 EXOSC1 LINC02741 AC096588.1 ARL4A WFDC2 ENSG00000264058 RGL1 PRDM16-DT CREB3L2 ENSG00000272523 MBNL3 ZDHHC14 SLX4IP TFAP2C CCDC141 ENSG00000255136 TTPAL TOX3
AC068768.1 SLC25A28 PTPRG CNTNAP1 SCMH1 ACTL6A LINGO1 SETD3 OGG1 ARHGEF18 NCK2 CYCS PLEC CEP19 THG1L COL19A1 MTMR3 GSTZ1 SPAST ENSG00000279538 ENSG00000253552 MNS1 FAM185A SRRT ENSG00000262728
REV1 ABCB8 KCTD20 DBP ENSG00000258740 RN7SL356P RBMX ZNF532 MME ENSG00000263917 BTN3A1 PPP1R12B TAFA1 B4GALT5 ENSG00000226239 ENSG00000216378 CEP170B MIR6503 RASEF ENSG00000267422 CBFB ZNF436 ENO1 FGGY BMS1P4-AGAP5
ENSG00000254762 CAMK2N1 ZNF737 CDR2L ATAD3B CDH11 AP002856.2 MFAP3 MRPL36 ECI2-DT DCLK2 NRXN1 ABCA7 NIF3L1 AC144450.1 STARD4-AS1 INO80B ENSG00000227008 ALKAL2 PHF20 CLYBL-AS2 AK5 RPS20 HOMEZ ZNF771
IRF2BP1 LINC00237 PRPF3 SLC2A9-AS1 HOXA-AS3 LOC102724087 HCG18 NOD1 ENSG00000280283 DHX37 AC233992.1 SENP7 STARD9 LYNX1 ENSG00000257800 PLPBP LINC01780 GALNT3 AL031670.1 TMED10 ATOX1 SYF2 AC133552.5 ENSG00000276087 AL138885.2
HAT1 GBA2 UBAP1 FNBP4 PTPRS MSH5 ENSG00000244245 MVB12B DTD1-AS1 SLITRK6 AL020997.2 ZSCAN32 RECQL4 MRPL43 ITGA9 PTPN1 AP000472.1 CIDECP1 EPHA1 CRB2 ATP5F1C SLC25A14 SF3B6 MT2A ADAMTSL3
AC004233.1 AC102941.1 ENSG00000250850 ZNF331 ETNK1 SCG3 C16orf95-DT PIGO-AS1 PSMB4 ENSG00000234261 PELI2 PANK1 TUBD1 SLC16A9 ENSG00000268266 UROD ENSG00000258417 HNRNPA3P7 XIAPP3 HLA-DMA WAC ARL15 BST1 PCED1B SCOC
RPL7L1 RFX2 AC242426.2 PSMB1 HAUS4 ETV2 ENSG00000267334 SQLE GOLM2 TLE4 ZNF483 RNU6-1327P HADHB SCN4B WDR5 FHIT AC109464.1 BORCS7 PDE8A GMPPA EAF2 LINC01102 ELOVL5 ENSG00000279753 DOCK8
ENSG00000235586 SNTB2 NEGR1 ACKR2 MRPL44 NOP10 SASS6 TIMP2 CCND3 AC020910.5 RBM12 AK6 GRB7 NOL10 MPDU1 ENSG00000278862 EIF2S3 VPS26BP1 C10orf95-AS1 CHROMR SF3B5 GP1BB KCNV1 FAM8A1 FOXJ1
C22orf46P TZMP1 LAMTOR2 AC099550.1 SELENBP1 ACBD5 LRRC8C TRIM25 CSRNP2 ZNF780A AC005008.2 GOLGA1 ENSG00000261130 AC121764.1 TTBK1 AC105389.1 LOC124906551 ENSG00000225421 MIR3924 AC138466.1 CAPN1-AS1 CEP152 SUPT6H ENSG00000269921 WDR11
TIGD1 NDUFA7 AC142472.1 ARF5 ENSG00000226200 DENND2A ENSG00000271888 ENSG00000276074 PSMA7 DYNLT1 MPRIP SNORD26 SLC25A3 RICTOR PNLIPRP1 BLOC1S6 SSB AL590787.1 NEMP1 TTC31 LOC100507053 FLRT2-AS1 ENSG00000279865 TMEM230 CDH12
CD8A MAP3K5 SYNE4 CNTN1 THOP1 LRRC57 AC079336.1 DCTN6 PIGX GALK1 CDK4 ZNF584 CDC26 IFTAP ENSG00000263370 LAMTOR5-AS1 LRRC36 COPS3 DDX19B DSN1 RPS10P8 ADAM20P1 TNFRSF10D RASSF8-AS1 EFNB1
ASB15-AS1 GALNT1 RPSA GYS1 AC243960.1 IZUMO4 RNU6-1008P SCRN3 MIR203A AP000697.1 LINC01972 ENSG00000235008 NIP7 CCNE1 CCT4 ENSG00000256742 FAABTP PICALM ENSG00000259556 FAM53A LACTB REXO4 AL158151.3 MRC2 RBM28
SLMAP OR13C1P ENSG00000265008 CBX4 GACAT2 PDE4B MED28-DT TOM1L2 ENSG00000264834 PTENP1 RILPL2 ADGRB3 TMEM245 GTF2E1 CLPB NME5 HSP90AA1 AMDHD2 MANSC1 DSEL AC008750.5 OPLAH EIF3L EXT2 CHCHD5
MELK EPS8L2 ENSG00000250684 C1orf220 HMGA1 NOSIP IFITM1 LYPLA2 ENSG00000163602 ZNF790 ENSG00000279502 NDUFAF6 AC108063.1 ZNF266 GTF2F2 TCEANC2 TRIM54 ENSG00000275419 ENSG00000272916 ARAP3 PRR7 GLA ENSG00000274397 TNRC18 DFFB
CDC42 MOV10 BRD9 STK35 ENSG00000260774 ZSWIM3 SPOP F2RL1 BCAT1 KNL1 LOC101927993 KBTBD3 TDP2 DPP8 OR52E5 IQUB LCMT2 MCM6 DTX3 LOC124905134 AC134682.1 CENPC LOC124903667 LSG1 ENSG00000246323
LRRC52 TCEA3 AC006213.2 EGFLAM ZNF732 RNVU1-7 ANKRD60 IARS1 FAM135B RNA5SP243 C6orf136 PRPF38A SLC22A31 KLHDC10 PLK4 ZFAND4 TM9SF2 LINC02837 SMDT1 ZNF138 AGGF1 FXYD6-AS1 CCNYL1 SMPDL3A FEZF2
CAMTA2 SV2B SNRPA PKIA PCYT1A DDX19A NIPA1 TMEM126A HNF1B RN7SKP247 MAF FHOD1 USP3-AS1 ZNF799 GPR162 ZNF425 PLSCR4 ARHGAP29 CERK MAK UGT2B7 ATAD2B ENSG00000244300 ENSG00000236643 PRR16
KIF3C ATAD1 CISTR THNSL1 ENSG00000259080 MRPL3 PLEKHM1 HLA-C ENSG00000232480 NANOG KLF5 LRP11 SLC60A2-DT ENTPD6 WASHC4 ENSG00000279659 ZNF680 MFNG ANKRD34A ADAMTS9 KRT4 PAX5 AC079305.1 NEK10 PCNT
RPA1 PPP3R1 LINC00667 NOX3 ENSG00000235994 PYROXD2 SPRY4 AFAP1 AC078846.1 MAPK8IP3 ENSG00000279764 TAB2 LINC02669 AC147067.1 ENSG00000254027 SNORD94 AC009055.2 TPCN1 WDPCP MIEF1 HSPE1-MOB4 YPEL1 CLU ELFN2 DIPK1B
ENSG00000279257 PDCD7 SEPHS1P6 AP000936.1 OLFM2 LYRM1 SV2A CORO1B RPL37 CSRNP1 AL591926.5 MAP4K3-DT NLRP1 HNMT MRTFA RBM48 S100A1 SCRIB ZMIZ1-AS1 FSD1 GAR1-DT TMSB10 AC106875.2 DNMT1 LINC00471
FGFR2 PIGU B4GALNT2 ENSG00000227307 IFI16 ZNF90 CARTPT ZNF438 PCAT7 ENSG00000267561 OTUD3 NIFK-AS1 ZNF56P ZNF687 GZMK TMC1 RTBDN H2AC10P RAPGEF4 COL5A1 AC006116.6 DERA NCAPG HSD17B1 ATF7-NPFF
SLC30A1 ENSG00000245910 AC106799.1 AL022328.1 AC008937.1 FYTTD1 PLAC9 CAPN5 RYR1 CCZ1B NTMT1 VAV3 UHRF2 AP000894.4 MRPS11 IL20 CACNA2D1 DAB1 LBH LOC101927572 CAPSL-DT ADGRA1 EME2 OVOL2 KBTBD11
NPC2 FGF5 NQO1 AC003991.1 SDHC CHST15 ZNF709 RNU6-150P HOMER2 DERL2 ENSG00000269473 PLS1 CD109 CRABP2 CLIC1 ENSG00000280120 NEMP2 TEN1-CDK3 C2CD4A LINC02366 BMP2K MISO1 FAU AC006974.1 IDH3G
FBN2 ENSG00000179277 PDZD7 AC068672.1 CCDC38 ENSG00000280403 NMI SPTAN1 ENSG00000237786 AMD1 LOC107984948 LZTS2 POFUT3 EFHB ALG2 LOC283683 NDUFA3 AL035420.3 AC022154.1 ENSG00000255339 LOC102723536 ENSG00000280331 SLC37A2 DPCD ENSG00000186369
LRRC46 AC104777.1 PCDHB3 C10orf88 PROX1 AVEN UNC13D FZD1 ENSG00000256514 BLACE ENSG00000232298 CIMAP3 SERGEF SSR1P2 ZBTB40 PLAU ENSG00000188280 LINC02325 RIMS2 SKA3 ZNF554 RPS15 PRKAB1-AS1 ZNF649 UPF2
RN7SL863P FGF20 MFSD11 NUP133 CENPP OTX2-AS1 STEAP1 SDAD1 EIF4G2 CCNG1 NPAT KCNH3 BSG ACVR1C MT-TL1 ZNF436-AS1 ABHD5 ETV3 ZNF577 ENSG00000230832 CRLF3 LOC101927495 BOC AP000894.3 SFSWAP
RNVU1-15 TRMT61B SLC1A2 RASSF8 ENSG00000267689 NOX5 IRX4 GPR157 AC090115.1 DGKA POLR2G ZNF568 CHD3 ENSG00000281937 GATD1 DHCR24 TIAM2 IQGAP2 INTS6L PAQR7 AUTS2 AGAP1 ENSG00000267142 CPPED1 RAI14
CFAP57 TSLP NOP58 INTS5 LIMS1 XPC CENPI RPL11 SNAPC2 CLCN7 USP2-AS1 DNAJC30 TPP1 NOP53 SZRD1 ENSG00000272967 ESF1 PRRT1B NKX6-1 NCKAP1L COLEC12 OTUD1 MUTYH LRRC43 LOC284788
TBPL1 ARL2-SNX15 WDFY3-AS2 ENSG00000250243 AL590133.1 ENSG00000280229 ZNF667 PHYKPL ATCAY GSTO1 ZNF549 SPON2 RBM24 OXA1L ENSG00000248668 ATP6V1E1 LOC101929021 SQOR SCAT8 CABLES1 AC108037.1 PDK4 SLC15A4 AC007834.1 RN7SL541P
ZNF730 RSAD2 SMIM36 GORAB SLC18A2 SAV1 DAOA ENSG00000279378 PDSS2 BTRC ZNF444 PGAP3 AC008264.2 ENSG00000249776 SMAD6 LSM4 SREBF1 CLTB MDM4 ENSG00000234680 AL139123.1 CNTN2 SPINK5 CZIB CDH8
ENSG00000267278 ENSG00000111850 WAPL-DT PRR23B RPL6P30 LNPEP COL25A1 DICER1 ENSG00000237107 DKKL1 ENSG00000254271 RGL3 FZD6 GNPNAT1 SMIM10L1 CCDC102B ZNF627 TADA2A KRTAP5-5 ENSG00000227634 USP54 CAMK1D INAVA VARS1 FAM89A
ZCCHC18 TM9SF3 LINC00310 C1R LINC00602 KRABD5 SNX1 AGPAT2 FAM222A UNC119 ENSG00000235151 KDELR1 SYNJ2BP-COX16 LINC01806 RNU6-92P RNF40 AP4M1 SCG2 HS3ST3A1 SERPINF1 ZDBF2 FOXI3 LENG1 AC090912.3 BBS2
NEK4 MT-TK ENSG00000258380 PEX16 ENSG00000179038 MIR203B FLJ38576 MIS18A PRPF4 GRIFIN CSTF1 ENSG00000272981 COXFA4 ZNF644 CLEC1A EIF3J-DT PRKD3 USP45 MIXL1 AP001062.2 LBHD1 LITAF YWHAG GPR161 SMYD2
SNRPB KCNA4 ENSG00000229119 ZDHHC24 SAR1A TMEM100 ENSG00000224334 MEGF11 LIMA1 UBAC1 KRIT1 RSBN1L NGLY1 CDCA8 RPP38-DT ENSG00000233723 DRC3 NDNF GREM1 AC073476.4 PRR3 TRIO STAM2 ENSG00000257520 TXNDC17
RABGGTB WDR72 GNAI2 GLIPR1L2 CCDC106 GDAP1L1 CCDC28A ENSG00000245281 LOC101928782 RNF103-CHMP3 ARMC5 TOMM40 FTX POFUT4 XKR7 LEF1 LINC01414 AKAP2 ZNF516-DT SLC39A3 MRPS14 RASGEF1C TNKS CD46 ULK3
DGCR8 ENSG00000235911 HNRNPR AC010336.1 EPS15L1 ELOB ENSG00000233720 POLR1HASP MBNL1 ENSG00000270604 RBBP7 RIOK1 AP000347.2 DDX3Y ERRFI1 AL022313.4 MIR3913-1 ENSG00000235042 GABARAPL1 CCDC121 SPCS3 DACT3 MAP2 KRABD2 BAK1
LINC01739 LINC00858 USP25 TMEM237 ENSG00000276141 SYNPR ENSG00000273734 SELENOM SBNO1-AS1 FOXD2-AS1 WDR41 MBTPS2 HACD1 NCK1 EEF1A1P25 GLDC TAF5L ZNF442 RYK UBAC2-AS1 SHLD3 LINC00536 CYP27C1 ENSG00000235352 MSMP
MSTO1 PPP3CC UBE2J2 SHOC2 SNRPBP1 VWA5B1 GCOM1 LACC1 TRAF5 ZGPAT RNA5SP242 LMTK2 AC005256.1 AL031665.2 ENSG00000259171 CS UTP25 LINC02205 DMTF1 IL17RC AC010198.1 SYTL2 LRRC37B MBOAT2 SENP1
IL6ST ADCY8 GRIN3A PSMA4 ENSG00000227036 TNFSF9 KNOP1 TMEM53 C14orf119 LINC01284 LINC02593 ANXA1 GRIN1 TCIRG1 ENSG00000272562 ZDHHC8BP ENSG00000278144 AL592071.1 GRAMD2B STIM1 TNFSF11 MTFR2 PSKH2 MAP3K9-DT SRP68
TFAP2B NCOR2 ENSG00000245694 CDKN2D ENSG00000256377 CPSF4L SYCE3 TRAPPC10 USP6NL MAP3K3 LINC00939 ERLEC1 LINC01775 SLC45A3 ENSG00000114374 LOC389199 AC109462.2 SNORA48B IRF1 AC020659.2 CKLF-CMTM1 ZNF48 NCOR1 MIR3622B LOXL2
DNAH2 MIR210 HELT ENSG00000248161 MRNIP TMEM60 KIF1B FZD10-AS1 ENSG00000255390 MED23 ANKRD54 ZNF350 MIR4500HG FAM117B NARF VPS28 MMP10 REEP6 MAFF RRBP1 ENSG00000248121 UEVLD SIX3 AHI1-DT PTK2
NACA TCFL5 FAM86KP CORIN HELLS PAIP2B ENSG00000250602 GSS ODR4 SYDE2 ENSG00000266950 LINC01363 TERF1 ENSG00000214465 INPP1 LRWD1 MOCS3 ENSG00000225938 ENSG00000225446 MT-TW SATB2 SOS2 STK25 AC132825.3 ANKRD28
DLX1 CEP44 NMNAT2 PHOSPHO1 CAST MEF2D MGST1 ZNF784 TSPAN19 WDR49 NME1-NME2 LRSAM1 ENSG00000233684 NDUFS1 AKAP8 POLA1 AC008686.1 LRRC45 CELSR3 RPL5P22 ENSG00000248740 QARS1 EMD RNY1P9 STK17B
SEPTIN10 FOSL2 UNC80 ENSG00000261071 TXNDC16 BMP8A FIRRM BOLA3 CARM1 DARS1-AS1 SNAPIN SEC61G ENSG00000268163 CLUHP3 TGFBR1 CTSB LOC101928093 PLPP7 THAP7 ZNF213 SDR39U1 RBM42 LINC02613 ENSG00000275634 IFRD2
CEP89 PRIM1 CFAP68 CGB1 TMEM106B INKA2 MMP26
